Organism: Mus musculus
Source: miEAA, NPInter mature

microRNAs (7):
mmu-miR-211-5p, mmu-miR-670-3p, mmu-miR-204-5p, mmu-miR-7061-3p, mmu-miR-1928, mmu-miR-7670-3p, mmu-miR-219a-5p

microRNA set: NONMMUG018057
